DOF6 binding targets (part 2 of 2)
Arabidopsis thaliana, Plant Cistrome DAP-seq (O'Malley et al. 2016)

Family: C2C2dof
Product: Dof-type zinc finger DNA-binding family protein
GEO sample: GSM1925183
Assay: DAP-seq on native, methylated leaf genomic DNA
Peaks: 17122
Target rule: peak summit from 1,000 bp upstream to 200 bp downstream of the gene start

Genes with a peak near their start, continued:
SCL1, ZIP6, AT1G16750, TRM11, ZIF1, ELO3, AT1G76660, AT4G27560, AT2G18630, AT2G16750, MYC4, AT3G52260, AT1G69350, AT1G11240, AT5G07940, AT3G50200, AFB4, AAP3, AT2G19850, PRMT6, AT1G75800, AT5G47610, SPDS1, UGT89B1, MEF29,
AT4G24231, AT4G29450, AT1G12930, AT3G50925, AT4G28780, NAC005, AT4G15640, AT3G15800, AT4G31660, HVA22C, AT4G24265, AT2G04440, AT2G45600, AT2G36410, INT4, AT1G53060, MAX2, AT2G15440, SOS3, AT1G78820, AT2G40110, BBX19, AT1G33830, HD2C, AT1G31270,
DPA4, CO, AT1G10610, AT2G30540, AT2G41550, AT2G39710, AT1G06050, AT2G38150, AT1G49470, LAP6, AT5G62860, AT1G62500, AT2G03500, AT5G41730, AT2G48080, AT3G51290, CYCA1;1, MIR393b, AT1G51970, AT2G24420, AT1G80450, PRA1.G2, TCP20, UTr7, AT3G57200,
UBP16, CAM5, AT5G16590, AT4G16447, AT3G49950, XERO1, OTP43, AT1G60160, ANNAT4, AT4G19440, EMB2794, CIPK21, GMI1, AT5G25850, AT5G03180, AT5G38070, AT2G46910, AT3G07180, MIR166b, AT2G21210, AT1G50100, AT5G55140, SAM-2, AT1G16515, CRK1,
AT4G16610, AT4G19180, AT1G18210, AT5G25240, AT1G55840, AT1G24420, ELIP2, CXE17, CLE22, AT5G44910, AT5G57910, DAR7, AT2G22482, AT5G28160, AT4G16560, AT3G24535, AT1G76800, AT1G73890, AT4G17960, SCO3, AT1G66720, DGS1, MSL10, AT1G71870, NF-YC7,
CHR4, AT1G24388, GATA14, AT5G61330, ABCG1, AtCDC48C, AT2G25565, AT3G13760, AT2G32275, AT2G38800, AT2G05330, AT3G54550, UGT71B1, AT1G80700, mtLPD2, RLP24, SGS3, AT1G02391, AT3G20730, PHB3, AT4G37690, MYB0, AT1G69825, LOG2, CDC20.4,
ATE2F2, AT5G58610, AT5G20600, ORC3, AT2G32650, AT3G43490, AT1G79640, PUX1, MAPKKK6, BEH3, SCRL26, AT3G30220, AT2G45460, SULTR4;2, AT1G52060, AT4G15650, AT1G02540, AT1G28060, CYP708A2, AT3G56730, AT3G05545, AT2G24545, AT1G80000, AT1G36925, AT3G25670,
ATCHX8, SUR1, MP, AT1G77220, ST2B, ANX2, AT5G46550, AT5G20120, AOS, AT3G05320, AT5G30520, AT5G02140, CYCD3;1, AT2G42720, GAMT2, AT5G48490, GLOX1, AT5G65575, AT2G05270, AT5G38340, ACA1, AT1G72416, AT1G11170, ATMND1, RGF1,
AT5G19430, PEX22, AGL6, AT5G59050, AT5G23155, PID2, UAP56a, AT2G34150, ALIS1, AT2G45590, AT3G46690, AT1G16310, AT4G23040, AT1G23270, AT5G54700, AT1G11112, SCRL21, AT5G19950, AT4G21260, AT1G25500, AT3G49450, PHS2, PLA2-DELTA, AT4G39240, GSTU10,
PME5, AT4G10650, AT5G10800, LCR82, PIP1;5, HB21, GATA1, GAE5, AT1G22230, ATG8B, ACDO1, AT3G47570, ILL3, AT3G56408, AT2G39300, NUDT17, CKX1, AT2G38330, AT2G14270, AT3G59070, GT2, AT5G02440, CYP705A12, AT4G11810, SPL,
AT1G77830, AT4G32160, GAUT12, GP ALPHA 1, AT3G17450, AT1G13040, AT3G19330, AT1G62045, PBRP, RALFL13, AT5G56140, AR192, AT2G40650, CYCT1;1, AT4G29590, AT3G28620, AT3G59340, ELF4, AT2G04045, ATPMEPCRD, MYB41, AT1G78865, AT2G01023, SUVH1, AT3G27884,
AT5G41450, DGL, AT5G67460, RPT5B, AT1G62305, AT5G43000, AT4G21520, OVA1, AT2G04037, AT3G45851, LCR30, KNAT4, EXPA4, AT1G77480, UNE9, MSD1, AT1G21327, AT4G33160, AT1G61550, AT3G26820, AT4G12820, AT4G36750, MNS2, AT4G03120, AT2G17723,
SUT2, ZCF61, AT4G17250, DXPS1, AT2G37810, CRLK1, CYP81D4, AT2G30050, PHT1;2, AT1G55800, AT3G62070, EXO84B, AT1G61350, GCP2, MAP65-7, AT4G15430, CSD2, REV, GLX1, AT2G31590, CSP3, RR22, STM, LOX3, PTAC18,
MIR395e, AT5G39490, AT2G23700, AT4G28940, GUT15, AT5G59110, WRKY9, AT5G06730, AT5G53144, AT5G55580, CDC48, AT3G27050, AT5G35475, AT5G11475, MKK4, AT3G62270, AT2G43990, AT5G26100, MYB3, AT5G42200, AT4G26130, AIP2, AT1G54730, AT3G25727, AT5G54148,
AT1G14688, scpl10, AT1G77290, LTI78, AT5G53730, AT5G59270, MYB80, NCLPP7, AT1G68820, AT3G47560, ENODL4, GSTU8, ENDO5, PUX3, PRF1, AT4G11690, AT3G58600, AT2G22050, AT5G11780, AT3G45460, GATA15, AT4G00872, AT5G28237, ABCC5, SC3,
AT4G19220, NPY3, AT5G18260, GPT1, AT5G40970, AT5G41960, AT2G17760, AT5G05830, AT1G28190, CYP735A2, AT5G61140, AT3G46720, NGA4, FPS1, GLX2-1, TRM30, AT1G62030, GLR2.9, PHYE, AT4G33280, AT5G59790, AT4G22770, AT5G15254, AT5G03440, LOL2,
AT3G52748, RIP2, AT1G56230, RHD1, RABA1c, AT3G59610, AT2G37600, HB23, ZFN1, AT4G02410, AT5G06570, AT2G02410, AT4G31265, TRM31, scpl17, AT5G56590, AT3G08620, AT2G01710, GLIP3, AT1G09320, AT4G14226, AT5G18740, AT1G55950, AT2G45850, CLE17,
AT2G32850, AT4G24310, ZAT, AT1G35490, GSTU4, AT3G17570, AT1G18460, AT3G20966, ARR15, AT3G27025, AT4G37295, ARF2, AT5G01960, AT4G18340, AT4G15840, SOB3, AT1G11710, LCR47, AR401, AT4G31360, AT5G49700, EXO70H5, AT4G02610, AT1G56418, PHB,
ERD4, AT4G04730, AT5G11900, UGT85A5, AT1G56660, AT2G31005, AT3G15430, SETH3, FRS7, AT5G26220, HA5, HVA22F, MYB61, U2.2, AT2G14878, DWA2, AT3G61950, AT1G71300, AT1G20360, AT1G70390, TRN2, BRXL4, NPH3, AT3G02400, ATS2,
AT5G35603, AT2G38300, AT5G24430, AT2G41800, AT3G05220, PIN3, AT1G12490, UVH6, AT1G80510, UMAMIT8, AT4G19580, AT1G59535, SYP112, AT5G53570, AT1G65160, PLL4, AUG4, AT3G17500, HEMD, AT5G04267, AT2G18410, VPS34, BSL2, NET1A, AT3G04000,
AT1G65481, AT3G14172, AT5G55750, AT4G00910, AT5G60610, AT2G18670, ABCB28, AT5G44080, SIP2;1, PnsB2, SLAH2, AT5G28000, PIP1C, ACBP3, AT3G02760, BEE2, AT4G16050, AT4G23860, AT1G69818, AT3G56580, RAC10, PEX14, STN1, AT2G19960, IRE1A,
AT2G02890, DFD, AT5G16450, AT3G02880, AT4G30310, XLG3, AT2G28660, PDE135, AT3G22670, AGL14, AT4G16490, MYR1, AT4G30330, AT1G53010, ChiC, AT1G51538, AT3G01310, MEE65, AT3G25660, ZIP1, AT3G21770, AT3G05327, WOX7, AT5G62620, AT4G13360,
AT3G59570, EDA36, AT5G24735, AT3G25190, AT5G13760, ACHT5, AT1G14020, AT5G48060, PGDH, AT1G76994, NAC088, FIB2, AT1G73900, AT4G13030, AT2G28140, AS1, NADP-ME2, AT1G18871, CRR3, WNK3, AT5G46980, AT5G05795, AT5G22550, AT2G40233, AT5G10980,
EIF4A-2, AT3G23420, AT1G67470, DJ1A, ENODL10, AT1G63520, AT2G13720, AT1G04500, AT2G21550, AT1G30080, AT2G07110, AT4G39865, AT1G72820, AT5G42860, RGF2, AT3G57710, AT5G52975, AT3G28600, TBL36, MTO2, AT3G20930, AT5G14890, AT5G22850, SHV3, AT3G17680,
AT4G13266, AT3G13310, AT2G42360, AT5G53030, AT5G02910, MYB17, AT2G25320, AT5G43390, AT1G16640, MYB16, AT5G46010, AT1G48540, HAB2, AT2G43795, AT4G01895, AT1G75490, AT3G13190, NMD3, AT1G02070, DOF2, IMPA-6, AT4G39790, NAC094, AT1G20810, AT5G16460,
AT2G25920, AT5G48200, AT3G17270, AT1G51290, AT4G16451, AT4G20970, AT3G27340, AT4G32990, NVL, AT4G30020, SLD2, AT1G34030, AT2G46890, AT4G27660, AT4G38401, AT5G61120, AT5G40960, LOX4, AT3G19085, AT3G16880, AT1G10120, AT5G61390, AT2G41950, MLP165, Cpn60beta3,
ANNAT2, AT5G52882, AT3G62380, AT4G37240, AT2G42920, AT2G35155, SURF1, AT1G64830, SYP23, AT1G64625, TBL14, HISN6B, AT5G41640, CBF4, GH9B8, ACR10, AT4G22960, AT1G49230, GUT1, AT1G31772, AT3G06090, AT5G25625, AT3G29797, AT5G10590, Fh5,
AT3G45500, AT3G48425, AT1G36070, APT3, AT1G16760, HYR1, NUDX27, AT3G02910, AT4G04750, AT5G17410, AT5G50070, AT1G14755, DEK1, AT3G03770, AT5G53880, DRNL, AT2G14070, AT4G35360, AT2G16019, AT1G54820, WRKY28, AT4G18425, SCR, AT4G14490, AT5G41250,
AT3G14410, UBC29, AT5G61412, AT1G36350, PROPEP2, DMS11, PAH1, AT2G39980, AT2G05580, AT3G22723, AT4G22280, TRFL10, AT3G23170, PLA-I{beta]2, AT3G49810, EEL, AT3G60380, OST1, AT5G18245, AT5G41050, AT3G57830, AT3G22440, AT5G24390, LSM2, RUB1,
AT3G07810, AAC1, AT1G78480, AT5G16110, CHR11, AT2G24310, SUMO1, MRB1, AT2G34590, WRKY17, AT1G26590, AT1G63290, AT5G01740, AT5G42053, CYP71A14, AT1G11820, emb2170, AT5G34930, AT2G27710, AT5G57710, LPAT3, CASP5, GRF5, AT4G33985, AT1G55525,
AT4G01460, AT1G07200, AT3G58630, AT2G22070, AT1G13360, AT2G01370, AT2G46810, AT1G67238, AT1G22890, CRK27, Hop3, AT3G19035, AT1G55265, VLN1, AT5G06670, BRK1, AT5G51795, IQD26, AT3G51130, ACT9, AT5G48750, AT4G18670, AT1G27190, NPU, AT2G20320,
PFA-DSP2, WOX4, AT4G39900, CKX6, IRT3, AT5G51490, AT1G26970, AT4G30250, AT5G14150, TMT1, HAM4, TRM24, FLA17, PP2-A2, AT2G39430, AT3G45093, AT5G66820, AT3G02335, AT1G24080, AT3G04545, LST8-2, COP1, AT4G19950, RAB7A, AT3G32980,
BBX15, NIP6;1, AT2G15240, RHM3, CYCB3;1, ARI8, SIP1, AT2G42080, AT2G26267, MIR167c, AT1G21800, AT3G59040, AT3G26750, CLE25, PERK3, AT3G61900, TBL35, NET1D, NAP1;3, AT3G51560, HAC2, ASHH4, IRT1, RAC6, AT4G15720,
AT2G30700, SAP130a, AT5G09720, AT1G72950, GGH1, ENODL9, AT2G46200, CYP711A1, HAM1, AT1G11185, AT2G21640, AT4G29033, AT1G11120, AT1G67360, AT5G39380, AT5G49215, AT1G36050, AT4G11521, AT3G52480, AT4G13990, AT3G11490, AT1G28760, NAC099, AT1G62310, PRP39,
AT3G15260, ERD2, WAVH2, AT4G29490, AT4G11680, AT2G17110, Tic22-III, ICK3, AT4G12710, AT2G04675, TKI1, PEPC1, HAT3, AT1G06148, ATHB-15, AT5G53750, AT5G06755, AT4G11910, AT5G18220, AT5G01090, AT3G27420, ZIFL2, AT1G07220, AT1G31310, AT3G02120,
EXL7, AT1G47370, AT3G62422, TET12, AT1G53380, PUB17, AT1G57906, AT3G04050, AT4G39470, AT5G53486, AT3G10760, AT1G51355, AT1G30780, AT3G29130, DREB2A, AT5G41470, AT5G41760, AT1G65570, AT4G14370, AT4G09462, AT2G44360, ATL4H, AT3G54270, ABCG9, AT3G52520,
AT3G02220, NEK4, AT2G40116, AT3G26935, AT5G49680, AT1G29520, AT3G06890, ROF1, CB5-C, ER-ANT1, AT3G19680, AT4G00250, PBE1, AT2G40120, AT4G38480, AT1G20910, AT1G65483, CNGC8, AT1G33170, PHIP1, AT3G03000, AT2G21130, AT1G67720, CLE7, AT5G44150,
ERF104, AT1G15060, AT1G54240, AT3G57590, AT1G19010, AT5G04710, SAH7, AT2G44220, PLT2, PDCB3, TOM20-3, PS2, MIR160b, AT2G35345, AT4G34555, ANNAT7, AT1G78890, AT3G48970, AT1G59630, AT5G11130, Phox1, AT5G44260, GSTF10, AT4G17998, AT4G33110,
TPR10, UGT76C2, CHI, AT4G13530, AT3G58260, AT3G08762, AT2G37820, AT3G14430, XIG, AT4G28811, NdhN, AT5G57480, AT5G23830, BNS, AT5G18840, AT3G16820, AT3G46875, AT3G24420, AT3G14595, AT5G03870, AT4G10890, CYCB2;2, AT3G13820, GulLO3, CYP84A4,
ELF3, AT1G01240, AT1G17744, MYB84, PME1, KCO2, PUB29, bZIP58, FDH, NIK1, AT4G04972, TOC132, PUP5, AT4G35837, FIM1, MIR169e, AT5G63180, CIPK8, AT3G43270, AT1G77160, AT1G58055, LCR26, AT4G32785, AT3G04040, AT3G06390,
AT-HSFB2B, RLP29, AT4G14548, DGR1, GATA3, AT1G48080, AT3G55960, AT5G23027, ESL1, AAC2, AT1G10140, TIM44-2, OFP8, PP2-A13, PGK1, AT5G03445, FKD1, ABCA7, AT4G10680, AT5G06540, AT3G13040, AT4G03420, AT1G36970, AT5G10290, J20,
AT5G26630, AT1G26450, AT5G37530, HOS15, NAC014, AT3G66652, AT2G40910, AT1G58590, AT4G14500, AT1G70870, AT3G17261, AT4G11750, AT3G54150, AT3G59350, RABG3c, AT3G59320, AT2G30320, AT3G58880, ESR1, AT3G10190, AT3G09010, PLDP2, AT2G35880, AT2G19210, TOC120,
STH, GSL12, AT4G14930, ZFP1, AT3G55430, AT2G37530, CMPG2, CZF1, AT4G02200, AT2G46250, PUP2, AT3G12760, AT2G28590, CXE12, AT3G28310, AT4G17240, SARK, ANAC087, UBP18, sks13, AT5G43680, AT3G45245, AT5G52430, AT1G48220, AT1G05577,
PDCB1, AT4G15460, AT4G11120, AT4G03140, AT2G03740, AT4G04953, AT1G77405, AT4G01600, WRKY66, DRT101, SNC4, ALL1, CRF1, AT5G41380, AT-HSFA7B, AT1G29952, AT1G19000, AT1G68160, ATAUX2-11, ABCB11, AT2G03933, AT4G02860, AT2G20060, AT3G48030, AT2G30620,
AT1G05140, AT5G37980, AT2G34670, AT4G38380, AT3G60560, AT5G02330, KAN2, AT3G06455, AT2G21530, PAP19, RPS2, ECA3, LGT8, LCR27, AT4G02660, AT5G62576, ATL5, AT4G17670, PHT4;3, SCL13, SPS2F, DAR2, KAC1, AT4G37380, AT2G19350,
TMN6, MUR4, AT1G22700, AT5G48020, ALMT9, TFL2, CLE41, AT4G13650, AT1G55960, AT3G51070, AT4G27240, AT2G16005, AT1G18430, bHLH121, AT2G15900, AT1G02470, GLR2.7, AT5G56890, AT5G38510, GSL11, VAT1, PEI1, AT5G48460, AT3G25750, HAI2,
GLL22, AT3G16350, PWD, AT1G63295, JAX1, AT5G01200, AT5G59460, AT5G03820, AT4G14060, AT4G29654, RPS14, AT2G10965, AT4G11211, AT4G19410, SUC5, AT2G18140, AT1G62870, AT4G20095, AT5G20610, AT1G11670, AT1G06360, ALB3, MIR166a, AT4G24300, ARF4,
AT5G09463, MLO2, IDD2, PPC3, AT5G25040, AT3G51400, AT1G66490, HAT2, AAE17, AT1G13930, AT1G19930, AT1G04430, PEN1, UPL4, AT2G33520, AT1G63510, AT5G48530, GEX1, AT1G27385, AT1G15885, MIR166d, AT1G27240, PDIL1-4, AT4G29650, AT3G27835,
BRI1, AT1G59910, AT3G50940, AT4G37550, AT4G39985, AT1G51350, AT1G22610, AT3G21950, AT5G46500, AT1G09410, AT3G50020, IPS1, PAD3, AT3G17155, AT3G11370, AT1G76110, AT3G06142, PHV, AMT2, AT5G14160, ECT9, AT5G43240, AT3G21410, AT1G07210, AT3G46190,
AT3G19370, AT1G57540, AT5G26262, AT4G01883, AT5G10625, AT2G23790, AT1G29290, AT5G09461, RSH2, AT5G43180, URO, AT4G24060, FTSH6, FLA12, RABA4C, AT3G23690, AT3G23390, AT3G50808, AT1G66760, SUS3, AT2G37220, AT5G16010, AT1G06137, AT5G18230, AT1G13380,
AT3G62870, AT5G51570, AT5G09300, AT1G66235, AT1G02740, AT2G31050, ATL4, CYP86A2, TLP9, AT4G14380, AT3G23955, ZML1, MYB22, EMB1444, AT1G64050, AT4G37420, AT1G32470, IQD12, NodGS, FRD3, FDM1, LINC1, ATTPS6, GPX2, AT1G61095,
AT3G11760, AT2G14692, NRS/ER, AT2G41905, AT1G14710, SLT1, AT4G22980, AT5G39880, AT2G11462, AT4G39760, AT1G69252, BGLU3, AT3G11230, AT3G57450, SKS1, AT4G31460, AT1G73660, AT4G27890, AT5G52270, AT3G20270, GATA27, WAK1, AT5G24750, AT5G52070, AT5G47740,
MEE45, AT2G32788, PIN7, AT2G28480, AT3G48840, AT4G36430, AT3G11830, AT5G55830, THO1, AT4G15660, AT5G46850, AT4G01593, VOZ2, AT3G60690, AT3G57965, AARE, AT3G17490, AT1G09040, pPLAIIIbeta, WAVE2, AT3G47130, AT1G26610, AT5G11140, TRP1, UXS3,
AT3G54570, AT2G03955, MIR156d, SRF2, AT5G18650, RS40, GPK1, ETFALPHA, EDA12, AT4G26040, G6PD1, AT2G01970, AT1G14480, ARL2, PAP18, AT1G51530, AT2G20723, AT3G19030, AT2G45300, AT5G50410, AT3G58890, AT1G75760, ESP1, AT1G15160, AT1G53040,
ANX1, SPK1, TAP38, AT5G49060, AT5G42360, AT1G02380, AT3G22090, PYRB, CHX18, AT5G06380, AT1G21835, AT1G18530, AT3G48510, WAVH1, FAF2, ENODL15, AT1G66020, GlcNAc1pUT1, AT4G03285, AT1G20550, AT1G10750, ATLP-1, AT2G39320, AT2G22145, AT2G36885,
ABCC3, AT2G28220, AT3G20898, BAM4, FBP, SAUR63, NIMIN-2, AT5G23480, CLE16, J8, HDG1, 3BETAHSD/D1, AT1G61400, PTR4, AT4G20770, HEME2, AT2G34280, NAC083, AT2G45540, AT1G29730, AT2G27140, AtIPCS1, AT5G35940, AT1G80870, AT4G31280,
CYCB2;1, AT3G25210, IM, TOC75-IV, AT5G23400, AT5G59210, HPL1, AT5G65990, MIR407, AT3G58760, AT1G65690, AT5G11810, AT4G18590, AT1G01830, AT3G29280, CRK3, AT5G28400, SEC, ABCI17, AT2G24140, AT3G42155, AT1G33710, AT3G60590, DRM1, KCS9,
ASP1, CDKD1;1, AT4G08039, AT2G29263, AT1G75890, AT1G02710, AT1G14455, UBP14, AT1G29357, TED4, EMB1080, AT1G80530, STRS2, PHB7, AT5G59732, AT5G66940, PHT3;3, AT3G22800, AT5G08010, AT5G07490, AT2G47120, AT5G48605, CDT1, AT3G12915, AT5G63710,
AT5G14370, AT4G13261, ARF11, AT5G55530, AT5G01980, AT4G19200, AT4G14746, AT2G43120, bZIP70, SNAP33, AT5G42405, AT5G19700, AT2G46630, AT3G47050, AT1G58400, AT5G12930, LCR6, TBL26, AT5G63260, AT4G22560, AT3G55930, FMO GS-OX3, AT5G15660, AT2G34585, AT5G10020,
AT4G31240, PHP, AT1G72010, AT5G15670, AT4G04670, AT4G40080, AT1G48830, AT4G27350, BBX14, AT2G25250, AT1G02074, TPR2, SNF4, AT5G02000, AT1G20680, AT3G50050, AT4G39040, AT5G35120, NAC100, AT4G19530, AT3G51210, CYP81D5, AT5G23240, NRP1, SULTR4;1,
AT5G66560, AT1G55650, AT2G37100, AT4G04960, AT5G58900, HSPRO2, AT3G55720, AT5G25470, ENT6, AT4G27740, AT3G05540, AT5G24600, AT4G36140, CAM2, AT3G10915, AT5G58680, AT1G63110, AT4G32272, AT2G04230, CR4, AT5G66817, ZIFL1, AT1G08050, AT2G46455, AT4G25870,
AT1G65180, SK2, POR C, AT5G59390, CKA1, GNA1, AT2G30740, AT4G12750, AT4G11570, ADNT1, AT5G46080, MAKR5, AT2G04305, KUP9, HOL1, AT3G19800, AT4G12140, SD1-29, CNX1, OFP6, AT5G44440, AT5G41740, UBC35, AT1G27900, AT1G19430,
AT5G43660, AT4G16680, alpha-ADR, AT2G10537, AT2G05920, AT5G50860, MIR862, AT2G44310, REV3, AT2G24395, TMT2, TRM15, RAD9, AT1G58037, AT4G22900, AT3G16660, AT3G22150, AT4G39753, AT4G31250, AT5G01365, GSTU3, KNU, GLR2.4, AT5G56460, AT1G14340,
AT2G22660, ENDO3, VIP4, WIN2, AT5G11990, CYP51G1, AT5G50900, AT2G32190, AT3G28850, LCR29, AT1G18745, AT2G34110, AT3G20490, AT3G11860, AT3G58800, AT3G07820, AT3G17940, ARA4, UMAMIT23, AT5G44582, AT2G28150, HDG8, NRT1.8, AT4G14990, AT5G12470,
NCRK, PMD2, BLH7, ELIP1, PPR596, RTFL3, AT3G21600, AT1G23450, PDIL2-2, AT1G71020, AT1G54280, AT1G08670, PIR121, AT3G46240, NEK5, AT3G04130, AT3G06770, EDA18, AT5G19440, AT5G36190, AT5G08760, emb2738, AT3G52740, AT4G26880, MSI1,
AT5G08480, KIN10, AT5G36930, AT2G45670, AT1G21090, XTH10, CLE44, AT2G39280, AT3G63340, RAP2.7, AT2G20721, AT3G24210, CHX20, AT3G01660, LHW, AT3G28243, P4H5, RPT2, HIPP27, AT5G04980, AT2G29290, LPP4, AT4G31330, AT1G07128, PRE5,
AT1G19600, NAC047, GSTU23, AT3G48980, AT3G13594, AT2G28870, MS5, DEL1, AT1G21475, AT2G38410, AT1G13230, RAB11c, ERF9, AT1G68500, RPL12-B, TTR1, AT1G78110, AT1G11860, AT5G51110, AT1G28160, AT4G24430, AT1G68140, AT3G22968, FBA4, AT3G20155,
AT1G56210, NAC004, DUF6, AT1G16022, AT2G15320, DPB, GLR3.6, AT2G43230, VOZ1, LCR48, AT1G48610, AT3G57720, AT1G32780, AT3G33528, WRKY4, GALT1, WRKY62, AP3, AT1G70470, AT2G42970, ABCG23, ATCS, AT3G42940, AT5G12360, ARLA1D,
BSK6, ATK2, AT3G51950, AT4G35370, AT5G49900, AT5G62890, AT2G34400, AT5G10946, NAC028, AT5G38920, AT2G34890, LCR23, AT1G77670, AT5G64850, AT1G54460, LCR42, AT2G30942, AT1G53400, AT4G34540, LOX5, EC1.4, ROS4, AT4G00320, GRF3, AT5G24570,
AT2G34240, AT1G28375, PIP5K4, AT2G42040, AT5G65660, AT2G32000, AT1G31040, SCPL15, EIN3, AT5G24220, MIR402, CPK6, TPS7, AT2G05760, AT1G71360, AT3G12910, AT3G61610, AT3G50620, AT5G22530, AT1G69420, AT4G22513, PUB23, MAPKKK5, AT5G46874, AT5G12150,
AT5G41350, AT4G22758, VDAC2, CP12-1, AT3G47800, AT1G16500, MSS3, AT1G52315, PUX4, AT5G10820, AT3G03700, KAC2, AT3G58310, HIR1, SEOa, AT2G23440, bZIP16, AT1G24000, AT1G16670, AT5G22860, SE, AT1G07476, AT3G15351, TT8, CDS4,
AT5G64401, CRY1, AT1G44030, AT3G45430, SIZ1, AT5G40855, SPHK2, POL, AT1G14910, AT5G52700, AT4G14350, AT1G51200, AT2G40400, AT3G25130, AT3G55940, AT2G34080, AT3G27230, AT2G35260, AT1G51380, AT1G21350, AT1G11925, AT4G12050, PDLP3, EFE, TADA,
MPK16, AT3G58877, AT5G52280, AT2G35730, UVR3, MPK20, AT5G06470, CEL3, EIL3, MSI3, OFP2, AT1G59550, AT1G16520, AT3G45630, RABG3B, AT1G16630, MAKR3, SDG37, AT3G57210, AT5G02920, AT5G03640, AT5G50120, VLN2, HMGS, AT2G22520,
BAM2, AT5G01250, ABCG18, ABCG3, AT3G59950, AT3G09800, AT2G31480, AT4G19670, FTIP1, AT5G12950, PnsB1, AT1G70340, AT3G43610, AT1G13920, SERAT2;1, AT5G54067, CB5-E, AVA-P2, ATCTH, SIR, AT2G30460, AT3G55240, CALS1, AT1G21660, AT4G30770,
AT2G30160, GTC2, HHP1, AT4G28690, CNGC19, AT5G02930, TOPP5, AT2G02870, AT4G05170, HSC70-1, AT1G64290, AT1G25570, AT1G24030, AT4G10390, SETH6, AT1G53035, ATG18G, RXF12, PIP5K2, AT3G51570, JAZ3, AT1G07473, AT1G70944, AT1G23150, AT2G26882,
VIT1, SERK2, SCI1, UGD1, AT4G04180, AT5G40545, AT1G29810, RBL2, AT5G41060, AT1G08940, AT1G23880, AT5G26730, LOJ, AT2G18530, OFP5, AT4G19970, AT5G51410, AT1G04090, AT4G32350, AT3G24110, DRIP1, RPL18, UPS1, HIR2, D27,
LOG5, AT1G74410, PGL4, AT5G16720, ERL2, AT3G54080, AT4G23370, AT5G01300, AT5G11660, AT5G45200, HDA05, AT5G12190, AT5G56530, SPP2, AT3G62530, AT5G42250, LigB, HAB1, HP6, LIP1, AT4G17360, AT4G02480, GSTU25, AT4G30350, AT3G11420,
AT1G61105, AT3G06150, AILP1, ARF19, SPH1, MIR822, LAS, MIR166f, AT4G36840, TES, AT3G13062, AT5G11070, BRCC36B, AT3G07710, AT2G04090, AT2G41640, AT2G16880, AT3G29633, AT4G29070, AT1G12805, AT3G25200, TBP2, ASY3, PRA7, AT1G29951,
PLP3a, AT2G29995, AT3G17190, AT3G48390, AT4G26390, AGC1.5, FBH2, AT4G00130, AT3G50040, AT3G06019, EDS5, AT2G27500, AT2G13295, AT2G33360, NYC1, AT1G77660, ARABIDILLO-2, ECP63, AT1G55360, AT5G06685, AT1G61920, AT5G18500, AT2G18400, MIR162b, RAP2.4,
AT3G06435, AT5G26300, MIR168a, ABI3, ASG8, NAC062, AUG6, AT4G16030, TH8, AT5G54240, AT5G22310, AT1G76580, LDA, HSFA6B, BIN2, CLE2, AT4G18280, AT1G08890, AT3G26950, AT1G23520, AT2G37780, AT3G17560, AT1G06210, AT3G07290, AT1G26790,
AT5G59000, ATGP4, ERD7, AT1G71110, BRCC36A, AT3G60320, SDR5, AT1G80245, AT2G36550, Hsp70-2, RPL9, RAB1C, AT5G51920, TAFII15, AT2G30350, AT1G68585, ABCG33, MIR837, AT1G52180, AT5G22990, AT4G09090, AT3G54290, AT5G44350, AT1G61165, AT3G07115,
AT3G28540, AT1G58070, AT4G40040, AT1G64355, MSL9, AT5G36260, AT4G28150, LBD33, AT5G48660, MOD1, AT1G23700, AT3G18940, NST1, AT5G37478, AP4.3A, TRM13, GBF6, AT1G17230, HSP1, DEL2, AT4G09360, LD, MPK14, AT5G39090, CRF5,
bZIP19, ATMAK3, AT4G15053, AT3G24518, AT3G57640, BIK1, AT3G07500, AT4G28330, NP3, AT5G55430, WPP3, UNE10, AT3G57160, AT5G20940, NFU4, AT5G48640, AT5G61570, CDPMEK, BRL3, AT2G14060, ROXY1, PPL1, CYCD3;3, AT2G28330, AT3G11402,
AT3G57400, AT2G25790, AT4G30620, AT1G04000, AT1G26180, AT5G16030, AT4G31248, MEE32, AT2G24480, CUL1, WRKY39, AT1G05640, HVA22A, CNGC14, PTL, EXLA2, MYB78, AT2G32340, HKT1, AT1G65342, PRAF1, AT2G18162, ZIP7, AT2G14870, AT4G38410,
AT2G37910, AT5G27020, AT1G64195, HRS1, MAP70-5, AT5G24230, AT1G29950, STT3A, VAMP713, AT5G39770, AT1G43000, AT2G20550, AT1G23149, MIR417, AT5G03390, MIR830, PAA1, APRL7, AT1G68710, AT1G69070, AT1G36622, NAC103, AT3G05936, AT3G10930, AT2G03850,
AT5G06043, UBC36, AT1G63470, DIC2, AT2G12461, MYC3, AT1G52140, AT5G01440, PTAC7, TET6, AT1G53785, UBP1, ROC7, AT5G38000, AT4G21895, DGK6, WOX8, GOX2, NAT7, GUS1, AT2G05540, ASF1B, AT4G17660, LCR57, AT5G19420,
AT5G12970, AT1G67930, AT4G14090, AT3G02770, AT4G19160, AT3G05935, AT5G46530, ABI2, AT2G22345, SUVH9, AT1G03720, BNQ2, AT1G51130, AT5G65170, AT4G12760, AT2G25950, MES5, MYBL2, AT2G39870, ECA2, AT3G15870, GL3, TRM14, LPR1, AT2G27228,
HXK3, AT1G48840, AT3G23190, AT2G44760, AT4G35750, AT4G26483, AT5G19740, MIR162a, AT4G36270, AT5G35610, AT4G38810, LAC8, UNE6, RLP56, BZO1, AT1G05290, AT1G34640, AT4G24420, AT1G77020, AT2G16220, AT1G11380, AT5G53690, AT3G58210, AVP1, AT5G29613,
TOPP6, AT2G17036, AT1G73066, AT4G23895, AT4G09660, AT4G27250, AT2G31940, AT5G58000, AT5G09345, ECT1, AT4G19740, UBL5, HEME1, AT3G63020, MIOX5, AT3G21390, MEE11, AT4G02620, AT5G26330, EMB2799, SGR9, AT5G53420, AT2G39860, OPS, AT1G14180,
AT4G34975, bZIP2, MYB36, AT4G08035, FBW2, AT5G58030, AT1G58110, iqd33, AT5G04460, AT5G28690, AT5G56745, ABCG6, ICK1, AT1G73350, AT1G27040, AT5G28090, AT1G67190, AT2G17845, CLE18, RGF5, AT1G05650, ADF5, AT5G59660, FUS3, AT1G03440,
AGL99, AT1G17090, PBP1, UBP22, AT5G25280, AT3G46800, PYD1, AT5G06330, ORP1A, AT1G14518, AT2G27700, AT3G50550, AT4G01455, SOG1, AT3G17750, XCP1, AT2G18780, NET2D, AT4G09640, AT1G53023, CYP709B1, AT1G26930, AT5G18460, FLS6, UBQ9,
AT4G20190, AT1G32090, AT1G55210, DOF6, ANL2, AT5G17500, AT-P4H-1, AT1G64235, AT2G43730, ZIP10, LSM1B, AT5G45020, LSP1, VPS22, AT5G07152, AT2G42100, AT5G09850, IDN2, AT3G27330, CYP94B3, AT4G29270, EXT12, AT2G16200, MOB1-like, AT4G33960,
AT4G00940, TGA9, AT1G58242, MES3, RAB8, AT3G10990, YUC9, AT1G77840, AT5G17270, TBL6, AT2G36916, CDPK6, AT4G33130, HDG4, AT2G20100, AT5G17730, GATA5, MTM1, AT3G12180, AT3G09440, EDA40, AT2G05360, NAR1, AT5G03310, AT1G14770,
AT2G05510, BBX28, AT3G17740, AACT1, AT4G35320, AT3G53560, AT4G12950, CYP79A2, AT3G59540, AT1G04320, SRF3, AT3G49220, AT1G70581, LPR2, AT3G11210, AT1G05790, MYB111, AT1G50820, ACR11, AT3G20557, AT3G51720, KUF1, AT3G45810, AT1G62270, AT4G32140,
AT4G30940, AT2G40630, CID4, FOA1, AT1G33910, ROP1, DML2, AT1G25530, AT2G41250, ENODL16, AT4G00305, AT3G29639, IDD14, AT4G24015, AT5G55620, sks17, ATB' DELTA, DPL1, AT2G45820, CIPK4, AT3G04170, SINAT2, AT5G56480, AT4G22440, GATA12,
AT3G49930, WIH2, AT2G40290, AT1G03670, AT4G03566, AT3G05230, AT2G42700, AT3G18420, EXT3, CLO4, AT1G70400, AT5G48970, AT2G23890, emb1138, LAX3, AT1G20135, MIR394b, AT1G15760, RPAC43, GLN1.3, MEF3, AT1G06890, BZS1, DGK7, AT3G26511,
AT2G36340, AT1G71430, AT3G62940, AT1G70990, BRX-LIKE3, AT4G14820, AT1G12760, AT4G30040, AT5G08350, AT4G20430, PHOT1, AT5G26080, BBX17, AT5G40348, AT5G20100, AT4G38781, AT5G13100, LACS4, AT3G12880, PRXCA, AT3G53070, AT1G67050, NOI, AT5G26740, AT4G22160,
TOC64-V, CcdA, SON1, AT5G56220, MYB102, AGL21, AT2G34200, AT5G53720, NRB4, BTI2, QUL2, AT1G46840, AT4G28100, AT5G60553, AT3G44090, MEE47, TPS10, AT1G25320, AT3G46880, GATL5, AT5G41650, HTA2, cpHsc70-2, LDL3, AT1G70209,
AT4G39380, AT5G04730, UBP20, RABA5E, AT1G55530, AT1G79420, AIRP1, AT3G02070, RABA4B, AT5G06810, AT1G28007, AT4G26410, AT1G61090, LBD11, AT3G17998, DREB2C, AT5G04885, NAC053, ABI1, AT4G19550, AT1G34420, VPS26B, DHDPS1, AT1G54310, ZR3,
AT4G16442, AT3G54680, AT5G67430, AT3G59730, MEE59, AT1G20500, CASP, QS, AT1G10770, ALE1, AT5G08240, AT4G28800, AT5G47980, AT3G57970, AT5G59830, ECT8, CCR1, NAC052, RAD23D, AT4G12334, AT2G44670, AT1G75810, PHYB, PLC9, AT3G59926,
AT2G36600, AT4G01575, AT5G58410, AT4G27415, AT5G61190, BGLU28, CHX24, TRB2, CYP705A25, CYP81D1, SUS1, FD3, RAC2, AT1G07040, NTL9, AT5G38310, AT5G04120, AT3G22270, AT5G24050, ITPK4, AT1G77940, AT4G12825, AT1G76140, AT5G59060, TAPX,
AT3G48480, AT4G08270, AT5G06480, RPS17, FLC, AT4G10150, AT4G20390, MTM2, BGAL1, AT3G62820, POLGAMMA2, AT1G29240, AT2G30710, AT4G37520, SSE1, AT3G12350, AT1G33900, AtHB23, AT5G49950, AT2G35170, VCL1, AT1G70630, AT2G19540, AT5G09460, AT4G31830,
AT5G56880, NDP1, AT2G43535, AT5G02480, AT5G47800, AT5G66930, AT4G13505, AT5G37250, EXO70H4, RPS5B, GLR2.1, AT2G44770, AT1G62220, AT3G55677, AT3G43150, AT3G60310, ABCG26, AT2G06420, GRI, AT3G10015, TCH4, IAR3, MIR399a, GAE6, AT3G05741,
AT3G11740, TIM8, AT2G37975, BAM3, AT3G07120, AT3G15357, SLAH1, AT1G52750, AT5G62660, KCS19, AT3G10790, AT3G28700, AT5G03130, AT5G58787, NANA, AT1G24210, AT2G33490, AT5G01950, ENGase85B, AT1G51520, AT5G16500, PRK2A, AT5G56920, GA2OX4, SR1,
SUT4, SUF4, AT1G63410, SR34b, AT4G17370, AT1G19880, AT2G18770, AT5G52580, PUM19, IDH-IV, HUA1, AT1G27752, REM22, AT4G00880, BZIP9, SWI2, BOU, AT1G53120, VGDH2, GR-RBP3, AT1G80930, AT3G19440, VLN4, TSF, XPL1,
CESA9, KAN3, AT4G19360, AT3G06590, AT3G26470, BET10, AT3G05746, TMKL1, AT5G61560, AT3G01175, AT3G48208, EPS1, NF-YC8, AT1G48730, PGIP1, WHY3, AT3G13061, AT2G24617, AT2G22160, FOLK, LCR62, Cpn60beta2, LCR3, BSK8, AT2G21195,
SCPL27, FH6, AT4G15700, AT2G38610, AT5G62150, AT5G38750, CYP721A1, WIH1, GRX480, AT1G13605, G1, DOR, AT1G14820, AT1G61910, RCE1, AT1G75717, RHB1A, AT2G38510, AT2G22795, PPC1, AT5G63190, GTA2, AT4G16140, AT2G06020, AT3G09570,
AT5G35970, AT1G12660, NTMC2T2.1, AT5G58340, SCPL51, AT3G12210, BBX30, AT5G20700, ASA1, UGT85A1, RPN10, AT3G22520, AT5G17570, AT4G24050, AT2G46550, AT1G47330, AT1G62085, AT1G24320, AT5G50150, AT3G59230, AT3G12730, PIL2, AT1G19170, AT2G15270, AT1G58420,
AT3G45555, ETO1, AT5G56120, UMAMIT41, AT5G41800, AT2G27560, SCPL32, AT5G37160, BAK1, AT4G37530, AT3G32160, AT1G16170, FIP1, AT1G49850, AT4G32175, COI1, ATMPK13, OPCL1, AT1G27595, APO1, CAT2, AT5G10620, AT2G25070, RPS6, AT4G13000,
GC1, AT5G15640, bZIP5, MIR397a, AT3G27320, AT5G51610, VPS60.1, GID1C, TIM13, CDKB1;2, AGO3, AT4G14450, ARR7, AT1G09665, PUB39, PAP2, URH1, AT2G27310, HB22, AT5G64030, AT5G55856, AT2G20725, AT2G01913, Tudor2, AT5G65980,
AT1G67623, AT3G13500, AT4G10730, YSL5, TET14, AT1G01080, AT5G10990, AT3G21710, AT5G02550, AT1G69910, DMT2, AGAL2, CHX21, AT3G06070, AT1G33607, AT1G63580, AT1G62320, AT5G11360, AT2G24250, AT2G36570, EMB2719, NSP5, AT1G51110, OXS2, AT5G10350,
AT5G47130, APC2, AT5G15725, AT5G40250, AT1G42980, CDF1, AT2G32280, AT1G77810, AT1G22110, AHP2, AT5G03380, AT4G36590, AT2G23160, SCPL45, AT1G30470, AT5G15265, AT2G03250, AT4G30500, HB2, MC6, AT5G38690, AT5G44565, AT5G01050, SK3, AIRP2,
AT5G45190, AT2G18930, AT2G39270, MOL1, AT5G62780, AT1G45180, AT5G29624, AT2G38660, AT3G30230, G6PD5, AT5G59055, SCL3, ROPGEF11, BBX8, TK1b, TAS1C, AT5G14011, TBL8, IQD7, IAA18, AT3G18900, AT5G45320, AT1G61575, AT5G26090, AT4G08170,
ABCG14, AT1G60680, AT2G32210, AT5G43230, KICP-02, SYP52, TPS11, PPAN, PARP1, AT1G65032, AT3G53950, EMB2758, AT1G19160, AGL18, AT4G30470, AT3G41761, AT4G27450, ACT8, NdhL, AT5G07360, AT5G62800, AT5G51470, AT3G18470, AT3G03270, IQD29,
LOX6, AT1G53635, SNRK2.2, AT3G45243, AT5G24210, AT3G59440, HEMA3, AT3G12040, ABCB6, AT1G53625, NDPK2, AT1G02300, AT1G03560, TT7, CNGC1, AT5G65300, AT3G21080, SMP2, AT4G23432, AT3G23910, CHX12, AT2G07687, BPC3, AT3G53010, AT1G12423,
AT4G03540, AT4G39840, AT2G39850, AT1G69572, AT5G65445, AT5G12420, AT4G14165, AT5G59770, UGE3, QRT2, AT3G07690, AT4G21240, AT3G15395, AT1G78500, IAA9, AT3G27416, AUG7, AGL24, SPS1, AT4G12580, AT3G14075, DAR3, PAB1, AT4G24750, AT1G44674,
BETA-OHASE 2, CRF2, AT2G34186, AT5G23850, AT2G42300, AT4G03635, DPMS3, AT1G11370, AT3G47400, AT1G65070, AT2G27520, AT5G42570, AT5G42370, AT2G33320, AT3G60680, AT1G18440, AT1G18290, AT1G06060, VDD, AT4G15690, PRXQ, TIC110, VIM2, FMO, MT2A,
RLP46, AT4G32700, IQD25, AT4G14120, AT3G11000, MPPalpha, AT3G09970, AGC2-1, WRKY70, AT5G66600, AT2G37580, PP2-B11, PRL, MES16, AT1G31250, AT1G49580, AT3G62336, AT3G27150, TCP1, TOE2, AT5G50011, MLO12, PAP29, AT4G24170, AT1G70120,
CH1, AT4G31985, BAT5, AT4G36470, RPS4, AT4G15830, OXS3, BCAT7
